Organism: Mus musculus
Source: Gene Ontology annotations
Aspect: molecular function
Evidence codes: IEA electronic annotation; ISO sequence orthology; ISS sequence or structural similarity

Genes annotated directly (1):
- Hsd17b10: enables, IEA; ISS; ISO

GO term: 3-hydroxy-2-methylbutyryl-CoA dehydrogenase activity
Catalysis of the reaction: NAD+ + 2-methyl-3-hydroxybutyryl-CoA = NADH + H+ + 2-methylaceto-acetyl-CoA.
Identifier: GO:0047015
Parent terms: is a oxidoreductase activity, acting on the CH-OH group of donors, NAD or NADP as acceptor
